ZBTB9 (zinc finger and BTB domain containing 9)
Homo sapiens, ChEA3 tissue library, lung

Content: genes co-expressed with the factor in samples of this tissue

Co-expressed genes (300):
RFC4, RCE1, UNG, CHAC2, FARSA, NIF3L1, BYSL, ZWINT, CDCA5, WDR53, FEN1, PPIL1, PSMC3, MEN1, SIGMAR1, DCTPP1, WDR46, NELFE, CDK5, SNRPB, KIF22, PHB1, SLC35F2, ACTL6A, H2AZ1,
MAD2L2, PSMC3IP, PUF60, SMYD5, ATIC, ZSWIM3, CCT4, VARS1, RNF26, DCUN1D5, DSCC1, METTL13, SMG8, PIGU, CCT8, XRCC6, PSMA5, ATP5F1B, INTS5, CCT7, CENPO, SLC5A6, GRWD1, MDH2, NRM,
NR2C2AP, RAN, RPUSD1, MAD2L1, MRPL37, GPS1, DDX49, AIFM1, TMEM185B, PREB, SF3B4, MDH1, IFRD2, MMADHC, TOMM34, STOML2, CYC1, SLC25A39, PPM1G, RRP9, AATF, POLR3C, TEDC2, TUBG1, ARMC6,
WDCP, KPNA2, STIP1, CCNE1, TBL3, SAE1, GGH, TIMM23, UCK2, CCT3, MRM2, KCTD5, MRPS35, THOC3, TUBB, SRPK1, YDJC, BANF1, MRPL38, TRIM27, CSTF2, TRIP13, POP7, TRMT61A, CCT5,
MRPL28, TFB2M, CD320, MUL1, TOMM6, RTN4IP1, JPT1, CSNK2B, RUVBL2, SF3B6, FIGNL1, GMNN, PRELID1, YWHAQ, BZW2, TK1, CCDC86, MLST8, MRPS34, MIS18A, DAXX, HIBADH, ERAL1, HSP90AB1, FARSB,
CDC23, GARS1, SNRPA, TSN, SLC25A22, NOL11, NCAPH, C11orf98, SART1, ABCF2, RUVBL1, MRPL11, NABP2, UTP18, ADISSP, PPIH, PRMT5, CS, XPO5, PRPS1, FLAD1, RAE1, UBE2T, FAM53A, ZMYND19,
SMARCB1, PPP1CA, AAR2, RCC1L, MCAT, NKRF, LMAN2L, FASTKD3, CDC20, NMRAL1, TRMT10C, SKA3, POLE3, RFC3, MRPL19, PRPS2, MRGBP, EIF3D, POLR2H, PAIP1, EBP, DTYMK, TPD52L2, PSMB2, PARL,
EEF1E1, SARS2, IPO4, HSPBP1, ZNF670, IMMT, SLC25A5, MRPS12, EIF2B1, PRELID3B, ADRM1, COX8A, TIMCC, NUDCD1, EIF3I, THAP10, BABAM1, PUSL1, FBXO5, CKS2, USB1, CENPN, BOP1, SMPD4, SMIM13,
MRPL24, MRPL12, EBNA1BP2, TMEM203, POC1A, SF3A3, ASF1B, PRPF31, TRAP1, PARS2, NOB1, KNSTRN, NIFK, NUP62, TMEM201, APEH, TSSC4, ATAD3A, VRK1, TCFL5, PPP1R14B, TRMT61B, MSH2, NDUFS8, CCNB2,
MTFR2, TYMS, COMMD5, YKT6, NAT10, ALYREF, KIFC1, NT5C3B, SNRPD2, AHSA1, LIN9, DENR, CSE1L, DPH2, GSS, TWNK, RACGAP1, PES1, PEMT, FH, RLIG1, NDC1, PPP2R5D, GORASP2, HTATSF1,
EEFSEC, DDX39A, NIPSNAP1, ZNF511, NUDT1, HDHD5, POLD1, NUCLEOLIN, EFTUD2, CDK1, MTX1, FANCG, TMEM177, HCCS, UTP14A, DRG1, DPY30, ATP6V0E2, SGTA, MRPL45, CKS1B, PTGES2, EED, DCPS, BTF3L4P2,
NDUFS3, PSMB3, MKS1, NAXE, FBL, TTK, PYCR3, NOLC1, PAGR1, NCAPG, PLK1, DPM1, PSMD14, TAF1B, RPS10, PDZD11, TIMM17A, SIRT6, HSPA14, THAP4, YARS2, VTA1, DOHH, E2F8, MRPS16
